microRNA set: PCSK9
Species: Homo sapiens
Database: miEAA, miRTarBase mature

microRNAs (57):
- hsa-miR-6760-3p
- hsa-miR-6797-5p
- hsa-miR-7851-3p
- hsa-miR-192-5p
- hsa-miR-6856-5p
- hsa-miR-1304-3p
- hsa-miR-765
- hsa-miR-6763-5p
- hsa-miR-7845-5p
- hsa-miR-7106-5p
- hsa-miR-650
- hsa-miR-3175
- hsa-miR-6882-5p
- hsa-miR-215-5p
- hsa-miR-4700-5p
- hsa-miR-3126-5p
- hsa-miR-4802-5p
- hsa-miR-6515-5p
- hsa-miR-500b-3p
- hsa-miR-1912-3p
- hsa-miR-7107-5p
- hsa-miR-4656
- hsa-miR-3976
- hsa-miR-6501-5p
- hsa-miR-483-5p
- hsa-miR-744-3p
- hsa-miR-6758-5p
- hsa-miR-1182
- hsa-miR-5586-3p
- hsa-miR-6761-5p
- hsa-miR-4721
- hsa-miR-6825-5p
- hsa-miR-1208
- hsa-miR-6764-5p
- hsa-miR-4667-5p
- hsa-miR-6864-5p
- hsa-miR-1343-5p
- hsa-miR-193a-5p
- hsa-miR-1295b-5p
- hsa-miR-1915-3p
- hsa-miR-6852-5p
- hsa-miR-335-5p
- hsa-miR-4423-5p
- hsa-miR-3174
- hsa-miR-8089
- hsa-miR-6873-5p
- hsa-miR-939-5p
- hsa-miR-759
- hsa-miR-1249-5p
- hsa-miR-4695-5p
- hsa-miR-3612
- hsa-miR-367-5p
- hsa-miR-1303
- hsa-miR-124-3p
- hsa-miR-4446-3p
- hsa-miR-6875-5p
- hsa-miR-3150a-3p
